Organism: Homo sapiens
Source: Harmonizome dataset Pathway Commons Protein-Protein Interactions
Set type: interacting protein
Association: protein-protein associations from low-throughput or high-throughput protein-protein interaction data
Measurement: association by data aggregation

Genes (1226):
MRPL58, SRSF3, DLAT, CPT2, VDAC1, LSM12, CRKL, MPRIP, STK3, MYDGF, ANP32B, PRPF38B, MRM1, LGALS1, HNRNPU, FSCN1, MRPL32, CCT4, SRI, SSBP1, SEC61A1, MRPL22, SNAP23, ASB15, PDXK,
CSNK2A1, PSMB1, HSP90B1, RPL10A, CAD, HK1, VASP, SF3A1, LRPPRC, UQCRC2, MOV10, PPARD, ITGAV, SUMO1, NRF1, TFB1M, GABARAPL2, ANXA5, LCP1, RPUSD4, ANXA2, AGO2, RDX, ACTR3, SHC1,
PRDX5, JUP, RNH1, G6PD, FDFT1, HSPA6, BUB3, ERLIN2, IRS4, IPO7, HSPH1, FLNA, SERPINB13, RPL26, KRT16, TRIM21, TUBB2A, PSMG1, DDOST, AP2B1, RSL1D1, SQOR, DAZAP1, MRPS16, SNRNP200,
PSMB3, LRRC59, YWHAQ, ALDH9A1, IQCB1, YLPM1, TLN1, NARS1, CACYBP, MRPL13, MRPS21, ESYT1, ATG7, UBA52, RASSF5, GNAI3, AGXT2, YARS2, RPS9, AGO1, SUCLA2, PCCB, MRPL11, SEC24A, HADHB,
ZNF326, LUZP1, CS, SEPTIN2, POF1B, CAT, RPL19, ENO2, PLOD3, YWHAB, RAB11A, PTGES3, MCM2, SEPTIN9, FAU, PEPD, DIAPH1, APOBEC3C, SF1, MGME1, ERP29, NSUN4, H1-5, DSG1, KBTBD6,
CNDP2, ANXA7, S100A8, TAOK2, DAP3, FEN1, LRRC47, PCBP2, HMGB1, LGMN, H1-2, RTN4, DGAT2L7P, PABPC4, PRKCB, IDI1, SNRNP70, CPSF6, RPL3, S100A10, ITGB4, RAB11B, NDUFV2, MRPL21, C18orf32,
PSMC6, DDX39B, USP15, SLC25A10, TK1, ATP1A1, MAP1LC3A, TIA1, NAP1L1, ENO1, HSPB1, ETFB, TWNK, CLIC2, SUPT16H, PURA, KANK2, MAP1B, GTF2I, CBR1, DNAJB1, RCC2, AMPD1, RPS28, RPS5,
TUBA1C, COMT, RACGAP1, MRPL44, PDLIM5, ALB, PDIA3, PKM, H2AC4, RPL23A, ACADVL, PARS2, TPM3, H2AC19, IGKV1-5, SNRPA, MYO3B, PPIA, CTNND1, CALML5, RPL14, HNRNPK, RAB14, HSP90AA1, VAPA,
MPC1, IGHM, FLNC, SND1, GSTK1, NDUFV1, IPO4, PRPF6, H2BC9, COLGALT1, RCC1L, SNRPG, ATP6V1B2, SRP14, TARS1, MYO1C, SERPINB4, PDCD6IP, PTCD3, ARPC5, FLII, TUBB1, HNRNPC, FLAD1, HSPA4L,
NUP214, RAC1, VTN, EIF3F, ATG3, H1-10, PPID, MTG1, SNRPD3, MYH14, MRPS14, MAP1A, PRRC2C, RPS6, SLC25A6, HSPG2, UBE2N, MYCBP2, EIF3K, CLTCL1, STRBP, MPC2, RAB39A, PSMA5, SLC3A2,
RPL13A, MRPL4, COXFA4, RAB5C, ME2, ATP5PD, PI4KA, SNRPC, BEND5, SNRPE, NME4, MRPL20, PMPCB, RPL11, VDAC3, PSMD13, KRT7, NEK1, ATG4A, WDR45B, S100A9, CALM1, RAB35, MRTO4, YWHAZ,
CLINT1, RPL7, PPP2CA, EIF5A2, PDAP1, EIF4A3, HNRNPCL1, RBM4, AARS2, RPL7A, RTRAF, RANBP6, ATP5F1B, U2SURP, LUC7L2, ACTC1, HNRNPDL, UACA, MRPS34, C1QBP, LYAR, TUBB4B, PPIB, KHDRBS1, GADD45GIP1,
CTSA, PGK1, ACOX1, RPL32, PMPCA, SNRPD2, H3C2, MRPL16, ACADM, GRPEL1, RPL18A, IGF2BP3, PHB2, RPS2, GLRX3, RPS16, RAB2B, PSMD11, ABCB7, HNRNPA1, XPO1, STXBP3, EEF2, NDUFS1, RPS3,
MYL12A, DUT, GPC6, LMNA, RPL17, MRPL43, MRPS15, RPS25, DPP3, ACOT13, RPS10, PCBP1, ATG4B, AIMP2, ANXA6, SPTAN1, AGL, RBM3, KRT18, RAP1B, HSP90AB1, H2BC13, FLCN, PPA1, SUPV3L1,
EFTUD2, IGF2BP2, GTPBP4, KRT31, SIRT7, RPS7, VAV3, ILF3, MCM6, GFAP, PTCD1, PPIF, RPS20, MRPL14, SF3B1, CORO1C, SFPQ, RPL22, TFRC, MALSU1, TIMM21, CKAP5, NDUFS8, CLIC5, XRCC5,
EIF4H, CUL3, BROX, VPS26A, SRSF4, CRABP2, DOCK7, SPECC1, CSNK2A2, UQCRC1, CTNNB1, CDK4, YWHAG, MRPS31, UBE2L3, PRPF4, CYCS, FTSJ3, RASSF1, ACAD9, XRN2, CAPZB, CHCHD1, MYO1B, PRPF39,
TMLHE, PAICS, PRPF19, HNRNPR, RPS3A, RBM12B, PSMC3, COPE, MDM2, ERH, CAP1, RPL21, VAV2, SSR4, SRSF9, HSPA9, ECI1, MRPL28, RPL28, CCM2L, RAB1A, TPI1, ARPC4, HTRA1, CCT6A,
NIF3L1, EEF1B2, SMARCC2, CFL2, RAE1, LDHA, RPL27, CIZ1, TUFM, PPP1CC, CSNK2B, CYP2C8, RPLP2, NIPSNAP2, ACTG2, RPL38, IGHG2, COX4I1, TUBB3, EGFR, PTPN1, DDX3X, TARS2, ACTB, METTL17,
CTTN, SRSF7, AHSG, ALDOC, HNRNPAB, DNAJA3, VDAC2, GMFB, MRPL10, TGM2, SMARCA5, MRPS25, TAF15, HNRNPA2B1, DDX17, TPM4, TRAP1, PRPS2, VPS35, AP2A2, TTLL12, GRB2, SAMHD1, CSTB, ACTA2,
RPL18, RPL36, KIDINS220, SEC24B, GRSF1, MRPS10, ELAVL1, MRPS23, CLNS1A, KRT75, APOBEC3B, DDX18, ALYREF, STIP1, PDP1, DES, NDUFAF3, MRPL18, SMAP2, AP2S1, GSN, NPM1, HSPA5, DNAJC7, FLG2,
MRPL41, SMCHD1, SERPINB2, HNRNPH2, DDX21, KRT10, ALDH1B1, RPL23, GNB2, OLA1, SAFB, PSMG2, SOS1, TRUB2, IQSEC1, HSPA7, TUBA3C, TMX1, SERPINB3, SLC25A13, DDB1, KRT8, FARSB, GDI2, GAPDH,
HSPA1B, HNRNPF, IQGAP1, ACACA, PEF1, HSP90AA2P, SIPA1, MARCKS, RCBTB1, YAE1, ALDH2, MRPS5, RPS26, CORO1B, FERMT3, PABPN1, RBMXL2, EXOSC2, ECPAS, MRPL51, FLOT2, EIF2S3, RPS19, PICALM, THOC6,
MRPL54, BZW2, RPS18, GART, DHX8, ATF2, NACA, S100A6, CTSD, ST13, RCC1, PDK1, KRT27, EZR, EEF1A1, SLC25A4, BAG6, TUBB, RPS15A, CBX3, HACD3, MRPL48, RPL13, MDN1, SYNPO,
PDK3, SLC25A3, PPP2R1A, MRPS35, MRPL50, AP2A1, PTPN11, TMED10, MRPL39, PNPT1, MRPL37, MRPL9, KRT5, RPN1, PRKDC, AHNAK, MCM3, STX4, RPL27A, PRKAR2A, ILF2, BASP1, LLGL2, MRPL23, PDPR,
NCBP1, IPO5, H4C6, UQCRFS1, HNRNPL, ALDH18A1, RBM34, ETFA, HNRNPA0, KRT77, EPS15, RPLP0, PGAM1, RXRA, PDHX, TCP1, NIPSNAP1, TARDBP, PCNA, CLTB, LMO7, PUS1, PSMB5, SYNCRIP, RAB2A,
VPS28, DDX6, RPA1, CANX, LGALS7B, ZYX, DYNC1H1, KRT82, NDUFA13, RPS13, PDLIM7, SLC25A11, DAPK3, EEF1A2, LASP1, SLIRP, BCKDHA, FOXK1, PRMT1, HNRNPA3, RCN2, NUDT21, HSPA1L, EXOSC9, LONP1,
UBB, KRT6B, SCIN, MYBBP1A, S100A2, WDR77, FLOT1, DBN1, CNN2, HDHD5, LDHB, RPS29, NAT10, SCRIB, EEF1D, RBMX, H2AZ2, KRT1, EWSR1, HSPD1, PPP3CA, XRCC6, TFAM, PSMA2, CALU,
RUVBL2, QPCT, BMP2K, ACTN4, CFL1, TMEM160, CKB, LRBA, SLC2A4, SEC23A, PPP1CA, BCLAF1, MCAT, TUBB6, NONO, RBBP7, UBE2M, CAND1, ERAL1, ANXA4, KRT14, FOXK2, PSMD2, VIM, GSTP1,
SNRPD1, SUPT5H, DDX28, ILK, SQSTM1, TIAL1, SAR1A, AGO3, KPNB1, MRPL47, FASTKD2, PTBP1, NAPA, ABLIM3, TBC1D2B, CLPX, MYO18A, ARPC3, ALDOA, BSG, ATP5F1C, TGM1, CPNE1, ANXA3, RPA2,
MTHFD1, U2AF1, PRPH, TRA2A, MRPS24, MCCC2, CDC5L, MRPS17, SDHA, ACTBL2, ACLY, DARS1, FASN, SRSF10, RPL35A, CELF2, MRPL42, GSTO1, DLST, AHCY, CAPZA1, MRPS26, NHP2, ASS1, ACTN1,
DNAJA1, LETM1, PAWR, CRABP1, MRPS6, MRPS30, HSP90AB2P, SERPINH1, MARS1, FLNB, PDK2, KYAT3, EPPK1, SEC24C, NXF1, TIMM50, KRT6A, RARS2, CPSF7, FARS2, TRIM41, ATP2A3, RPL29, RAI14, EPRS1,
TXNDC5, AFG3L2, DDX47, TEFM, PDHB, TF, STBD1, BCAP31, CARM1, STOML2, ACTG1, AARS1, PUF60, ARPC1A, GSTM3, GLUD1, DHX9, KRT76, RBM12, GMDS, TNRC6B, ARF4, SET, MRPL24, MRPS7,
MAT2A, RPS17, PPP2R2B, FH, SPTBN1, NDUFB5, GANAB, KLHL12, RPL24, PSMD4, MYL6, PPP1CB, YME1L1, ATP5F1A, QARS, ARHGEF1, IGF2R, NAA15, PDIA4, RHOC, RBM39, MMUT, ITPR3, EPB41, PHB1,
MTAP, MRPL1, MRRF, PYCR2, FGFBP1, EMG1, EEF1G, GRWD1, AKR1C1, FYCO1, ZW10, CALR, RPS24, GYG1, F8, PFN2, PDCD10, SF3B3, RBFA, SNU13, MTPAP, SLC25A18, KRT9, GAR1, CCT7,
POLDIP2, SEC23B, RRP1, POLR1C, PGAM2, HSPE1, PRDX6, HSD17B10, DOK1, DAB2, PFKP, ALDH3A2, RBBP4, GTPBP10, CNOT1, AIFM1, POLR2A, PA2G4, ARL2, NEDD4, CLIC1, WDR1, MRPL19, KRT3, MRPS9,
RBM22, MCU, MRPL55, MDH2, ARF1, MTRES1, NDUFA5, ANK2, PIP, CYP4Z2P, ATP5MG, ATAD3A, TUBA1B, MYH10, DDX5, CAMK2D, YTHDF2, BAG2, MRM3, EPN1, RPTN, RBBP6, NME2P1, NOP58, HDAC1,
ATAD3B, NOA1, WDR11, SF3A3, PKP1, NUDT1, MMAB, PAFAH1B2, MRPS28, HPRT1, HSD17B4, FUBP1, AK2, KEAP1, ATP5PO, MRPL15, ECH1, TEX10, MRPS27, CBLB, RALY, SAFB2, ITGB1, PSMA6, RPL4,
MRPL2, IMMT, POFUT2, SEC61B, NDUFA2, RNPS1, MSH2, DDX20, ATP5PB, BRIX1, YTHDC2, OAT, NUP155, S100A11, IGF2BP1, NCOA7, MRPL27, TKT, PLOD1, POLR2C, STON2, MCM5, MYH9, VARS2, RAB7A,
PDCD5, LTV1, MSN, CBR3, RPS15, FN1, PDIA6, PDK4, OXA1L, PLEC, SPECC1L, PELP1, ERO1A, KRT71, YES1, WBP2, MIF, KRT17, MAP7D1, AASS, ACTR2, IMPDH2, TNFAIP8, PCMT1, PRMT5,
CCT5, POLRMT, RPS23, TPR, PDHA1, RPL30, EIF5, AFDN, RPL5, NUCLEOLIN, U2AF2, KHSRP, AP2M1, ARPC2, PPP6R3, F7, MRPS2, STOM, PHGDH, MAPRE1, MYL4, H2BC21, CCT2, ESYT2, QKI,
GLS, PRKCI, EIF5B, H2BC12L, RBM14, RSU1, GABARAP, UGDH, HNRNPH3, DNAJA2, RAB10, TRMT10C, SERBP1, RPL15, MTHFD1L, MPP1, TPM1, SFXN1, MAP4, S100A16, RUVBL1, NCOA5, RPS8, GGH, MRPL49,
ZCCHC8, LGALS3BP, IQGAP2, KRT24, PPP1R12A, SRSF5, KRT4, MYO6, RAP2B, HMGA1, RTCB, ZNF638, NUP210, MAP1S, NAPG, PRORP, RAB15, LIMA1, PDP2, TOP1, GLUD2, PRDX2, NGRN, FAM91A1, PCBD1,
LSM2, TMOD3, RPL35, SNRPB, EPDR1, MRPL17, STK4, DHX30, SDHB, SUB1, LETM2, MRPL40, APMAP, RPL12, RPL6, MRPS11, P4HB, PSMB2, NUP205, DNAJC10, SRRM2, RPL31, MATR3, SRSF1, MRPS18B,
TAGLN2, SLC25A5, NDUFS3, GYS1, THNSL1, PLS3, ANXA1, SHMT2, PABPC1, NECAP2, RPL10L, H2BC11, SEC22B, DSC2, HNRNPUL1, DDX1, RAB33B, SRRT, PGAM5, GALE, MRPL3, HMGB2, BAG4, NEDD8, NSMAF,
TFG, OGDH, RO60, FNIP1, SFN, SMU1, HADHA, PWP1, DHX15, SARS2, THRAP3, DIMT1, YWHAH, SLC25A12, CLTC, RPS14, RBM15, ISCA1, TRIM28, DYNLL1, NDUFA9, RPLP1, TPM2, UBAP2, SLC2A1,
KRT2, HSPA4, HSPA8, H2AC1, YBX1, DCD, EIF4A1, PUSL1, NEK9, GABARAPL1, SSB, VCL, COQ8A, PRDX3, RPS4X, DENND3, HARS2, KPNA2, TECR, TUBA4A, HBA2, ABLIM1, EIF3B, PRDX1, ATP2A2,
CD59, PFN1, FASTKD1, ITGA2, HNRNPUL2, PFKL, NDUFS2, RPL10, DST, AGK, GLDC, NME1, MSH6, DSP, SVIL, HNRNPH1, UBC, SRP9, NFKB1, ITGA5, USP39, ALDH1L2, GMPS, PPP1R9B, CCT3,
RBM15B, PDCD6, TACSTD2, G3BP1, KRT13, NEXN, TIMM9, KRT6C, MSH3, HNRNPM, TENM3, RPL8, LRRFIP2, MRPL46, EIF5A, YWHAE, RPUSD3, DBT, NBR1, SLC25A1, RPS11, ITGA4, KARS1, PRDX4, COPB1,
RPL36A, CD44, CIRBP, GSTM1, MYO1A, ACOT9, MTIF2, CTPS1, FUS, MRPS18A, TTC9C, MRPS22, MACF1, NUP88, SRSF2, PARP1, TXN, MYL12B, CHTOP, ABCF1, ARF6, SRPX, CCT8, CYC1, HNRNPD,
MRPL12

Gene set: DLD
dihydrolipoamide dehydrogenase. This gene encodes a member of the class-I pyridine nucleotide-disulfide oxidoreductase family. The encoded protein has been identified as a moonlighting protein based on its ability to perform mechanistically distinct functions. In homodimeric form, the encoded protein functions as a dehydrogenase and is found in several multi-enzyme complexes that regulate energy metabolism. However, as a monomer, this protein can function as a protease. Mutations in this gene have been identified in patients with E3-deficient maple syrup urine disease and lipoamide dehydrogenase deficiency. Alternative splicing results in multiple transcript variants. [provided by RefSeq, Jan 2014] (NCBI Entrez Gene Database, 1738)
Link: http://www.ncbi.nlm.nih.gov/gene/1738
